Organism: Drosophila melanogaster
Source: Gene Ontology annotations
Aspect: biological process
Evidence codes: IBA biological aspect of ancestor; IEA electronic annotation; IMP mutant phenotype; ISS sequence or structural similarity; NAS non-traceable author statement

Genes annotated directly (10):
- CG9961 (uncharacterized protein): involved in, IBA
- Dic1 (Dicarboxylate carrier 1): involved in, NAS PMID:21130726
- fbp (fructose-1,6-bisphosphatase): involved in, ISS; IBA; IEA
- G6P (Glucose-6-Phosphatase): involved in, IMP (occurs in FBbt:00005106) PMID:30930040; IBA
- PCB (Pyruvate carboxylase): involved in, IEA; ISS; IBA
- Pepck1 (Phosphoenolpyruvate carboxykinase 1): involved in, IMP PMID:25916830; IEA; ISS; IBA
- Pepck2 (Phosphoenolpyruvate carboxykinase 2): involved in, IEA; ISS; IBA
- Pgi (Phosphoglucose isomerase): involved in, IEA; ISS; IBA
- Pgk (Phosphoglycerate kinase): involved in, ISS; IBA
- Tpi (Triose phosphate isomerase): involved in, ISS; IBA; IEA

Genes annotated directly: involved in, ISS (15):
Ald1, aralar1, CG10748, CG10749, CG7059, CG9010, Eno, Gapdh1, Gapdh2, Got1, Mdh1, Mdh2, MFS16, Pglym78, Pglym87

GO term: gluconeogenesis
The formation of glucose from noncarbohydrate precursors, such as pyruvate, amino acids and glycerol.
Identifier: GO:0006094
Synonyms: glucose biosynthesis; glucose biosynthetic process
Parent terms: is a glucose metabolic process; is a hexose biosynthetic process
